Organism: Homo sapiens
Source: Harmonizome dataset MotifMap Predicted Transcription Factor Targets (part 2 of 2)
Set type: transcription factor
Association: target gene-transcription factor associations predicted using known transcription factor binding site motifs
Measurement: association by computational motif search

Genes, continued:
MIR218-2, MIR223, MIR2276, MIR22HG, MIR2355, MIR2467, MIR26A1, MIR26B, MIR29C, MIR301B, MIR302B, MIR30A, MIR30E, MIR3127, MIR3128, MIR3130-1, MIR3130-2, MIR3138, MIR3140, MIR3145, MIR3155A, MIR3167, MIR3173, MIR3177, MIR3191,
MIR3192, MIR3194, MIR3196, MIR3197, MIR32, MIR3200, MIR324, MIR326, MIR33B, MIR340, MIR346, MIR34A, MIR3529, MIR3618, MIR3646, MIR3649, MIR3653, MIR3667HG, MIR3677, MIR3679, MIR375, MIR377, MIR378E, MIR378F, MIR384,
MIR3909, MIR3917, MIR3921, MIR3922, MIR3925, MIR3935, MIR3936HG, MIR3940, MIR3943, MIR3960, MIR3978, MIR4251, MIR4253, MIR4254, MIR4261, MIR4265, MIR4266, MIR4271, MIR4272, MIR4277, MIR4284, MIR4285, MIR4292, MIR4295, MIR4296,
MIR4297, MIR4303, MIR4310, MIR4314, MIR4317, MIR4326, MIR4420, MIR4435-1, MIR4436B1, MIR4458, MIR4464, MIR4467, MIR4475, MIR4476, MIR4478, MIR4480, MIR4483, MIR4492, MIR4498, MIR450B, MIR4513, MIR4515, MIR4521, MIR4531, MIR4534,
MIR4535, MIR4637, MIR4641, MIR4646, MIR4647, MIR4658, MIR4664, MIR4673, MIR4676, MIR4681, MIR4684, MIR4686, MIR4692, MIR4693, MIR4695, MIR4696, MIR4706, MIR4711, MIR4713, MIR4722, MIR4729, MIR4732, MIR4740, MIR4750, MIR4761,
MIR4769, MIR4780, MIR4794, MIR4800, MIR4801, MIR488, MIR489, MIR497HG, MIR499B, MIR5000, MIR5003, MIR5004, MIR5006, MIR5008, MIR500A, MIR505, MIR508, MIR5092, MIR5094, MIR514A2, MIR5187, MIR5193, MIR5194, MIR548AA2, MIR548AC,
MIR548AN, MIR548AP, MIR548AX, MIR548D2, MIR548H4, MIR556, MIR5580, MIR5584, MIR5691, MIR5700, MIR5702, MIR589, MIR592, MIR593, MIR598, MIR601, MIR614, MIR615, MIR623, MIR629, MIR631, MIR634, MIR653, MIR655, MIR661,
MIR665, MIR670, MIR769, MIR770, MIR888, MIR890, MIR892A, MIR892B, MIR9-1, MIR9-2HG, MIR936, MIR937, MIR940, MIR943, MIR96, MIRLET7B, MIRLET7BHG, MIRLET7E, MIS12, MIS18BP1, MISFA, MISP, MIX23, MKI67, MKLN1,
MKNK1, MLIP, MLLT1, MLLT6, MLPH, MLX, MLXIP, MLXIPL, MLYCD, MMD2, MMEL1, MMP1, MMP10, MMP14, MMP15, MMP17, MMP2, MMP21, MMP23B, MMP28, MMRN1, MMRN2, MMS19, MNDA, MNMIP1,
MOB2, MOCOS, MOCS2, MOG, MOGAT3, MON1A, MON1B, MORC3, MORF4L2-AS1, MORN1, MORN3, MOV10, MPDZ, MPHOSPH6, MPL, MPO, MPP1, MPP3, MPP4, MPPED1, MPRIP, MPV17, MPZ, MRAP2, MRC2,
MRFAP1L1, MRGPRF, MRM2, MROH1, MROH7, MRPL10, MRPL11, MRPL14, MRPL15, MRPL23-AS1, MRPL24, MRPL27, MRPL28, MRPL32, MRPL38, MRPS11, MRPS18A, MRPS2, MRPS27, MRPS30, MRRF, MRTFA, MS4A12, MS4A14, MS4A3,
MSANTD1, MSANTD2, MSH5-SAPCD1, MSL1, MSL3, MSLN, MSMP, MSN, MSX2P1, MT-TA, MT1B, MT1H, MT1JP, MT1L, MT1M, MTA3, MTARC1, MTCL2, MTDH, MTF1, MTF2, MTHFSD, MTM1, MTMR10, MTMR11,
MTMR12, MTMR14, MTMR4, MTMR8, MTNR1B, MTOR, MTPAP, MTSS2, MTTP, MTX1, MUC1, MUC3A, MUC3B, MUC5AC, MUC5B, MUCL3, MUS81, MUSTN1, MVB12B, MVK, MX2, MXD4, MXRA7, MXRA8, MYBPC1,
MYBPC3, MYBPH, MYEF2, MYF5, MYH11, MYH6, MYH8, MYH9, MYL12A, MYL3, MYL5, MYL7, MYLIP, MYLK, MYLK2, MYLK4, MYNN, MYO15A, MYO15B, MYO18A, MYO18B, MYO19, MYO1B, MYO1C, MYO1E,
MYO1G, MYO1H, MYO5B, MYO5C, MYO6, MYO7A, MYO7B, MYO9B, MYOF, MYOM1, MYOM3, MYOZ3, MYRF, MYRF-AS1, MYT1, MYZAP, MZF1, N4BP1, N4BP3, NAA10, NAAA, NAALADL2, NAB2, NABP1, NACC2,
NADSYN1, NAGLU, NAGPA, NAGS, NAMA, NAPA, NAPA-AS1, NASP, NAV1, NAV2, NAXD, NBAS, NBEAL2, NBL1, NBPF10, NCAM1, NCAN, NCAPH2, NCBP1, NCKAP5, NCKAP5L, NCKIPSD, NCLN, NCMAP, NCOA6,
NCOA7, NCOR1, NCOR2, NCR1, NCR2, NCS1, NDE1, NDFIP2-AS1, NDRG2, NDST1, NDST2, NDUFA7, NDUFA9, NDUFAF3, NDUFB1, NDUFB10, NDUFB4, NDUFB7, NDUFS3, NDUFS5, NDUFV2, NECAB1, NECAB2, NECAB3, NECAP2,
NECTIN1, NEDD4L, NEDD9, NEFH, NEK2, NEK6, NEK8, NEK9, NELFE, NEO1, NETO1, NEU2, NEURL1B, NEURL3, NEURL4, NEUROD6, NEUROG1, NF2, NFASC, NFAT5, NFATC2IP, NFATC3, NFATC4, NFE2L2, NFE2L3,
NFKB2, NFKBIE, NFKBIL1, NFKBIZ, NFRKB, NFS1, NFYC, NGEF, NHEJ1, NHERF4, NHLH1, NHLRC4, NHP2, NHS, NHSL1, NHSL1-AS1, NHSL2, NHSL3, NIBAN1, NIBAN3, NICN1, NID2, NIF3L1, NIN, NINL,
NIPAL3, NIPSNAP1, NISCH, NIT1, NKAIN1, NKAIN2, NKAIN4, NKAPP1, NKD2, NKIRAS2, NKX3-2, NLE1, NLGN2, NLGN3, NLN, NLRC5, NME8, NNAT, NNMT, NOAZFP, NOC3L, NOD1, NOG, NOL10, NOL11,
NOL7, NOL9, NOLC1, NOMO3, NOP14, NOP16, NOP9, NOS1AP, NOS2, NOS3, NOSIP, NOSTRIN, NOTCH2, NOTCH2NLA, NOTCH3, NOTCH4, NOX5, NOXO1, NOXRED1, NPAS2, NPAS3, NPC1L1, NPEPL1, NPEPPS, NPHP4,
NPHS1, NPM3, NPPA-AS1, NPPB, NPPC, NPR3, NPSR1-AS1, NPTX2, NPY2R, NPY4R, NR0B1, NR0B2, NR2E1, NR2F2, NR4A1, NR4A2, NR6A1, NRAD1, NRADDP, NRBF2, NRBP1, NRDC, NREP, NRF1, NRG3,
NRGN, NRIP2, NRL, NRN1, NRON, NRP1, NRSN1, NRXN1, NSG2, NSMCE3, NSMCE4A, NSUN4, NSUN5P1, NSUN5P2, NSUN6, NT5C1B-RDH14, NT5C3A, NT5DC2, NT5DC4, NT5E, NTMT2, NTNG1, NTNG2, NTRK1, NTRK3,
NTRK3-AS1, NTSR2, NUAK1, NUAK2, NUCB2, NUDCD1, NUDT1, NUDT14, NUDT16, NUDT16L1, NUDT16L2P, NUDT17, NUDT18, NUDT22, NUDT9, NUMA1, NUP153, NUP155, NUP188, NUP205, NUP210, NUP35, NUP50, NUP62CL, NUP85,
NUP88, NUP93, NUS1, NUSAP1, NXF3, NXF5, NXN, NXPE3, NXPH3, NXPH4, NXT1, NYAP2, NYX, OAZ2, OAZ3, OBI1-AS1, OBP2A, OBSCN, OBSL1, OCEL1, OCRL, ODAM, ODC1, ODF2, OFCC1,
OFD1, OGDH, OGDHL, OGFR, OGFRL1, OGG1, OIT3, OLFM1, OLFML1, OMA1, ONECUT3, OPHN1, OPLAH, OPN4, OPRM1, OR10J5, OR10Z1, OR11G2, OR13J1, OR1E2, OR1I1, OR1K1, OR1L6, OR4C46, OR4X2,
OR51I2, OR52A1, OR52B2, OR52W1, OR5C1, OR6C74, OR6C76, OR6T1, OR8B8, OR9A2, OR9Q1, ORC5, ORM1, OSBP2, OSBPL10-AS1, OSBPL2, OSBPL5, OSBPL6, OSGIN1, OSR1, OSR2, OTOP2, OTOP3, OTOR, OTP,
OTUB2, OTUD7A, OTX1, OTX2-AS1, OVGP1, OVOL1, OXCT1, OXR1, OXT, OXTR, P2RX1, P2RX3, P2RX5, P2RX6, P2RY2, P2RY4, P2RY6, P3H1, P3H4, P4HA3, P4HB, P4HTM, PABPC1, PABPC4, PACRG,
PACS1, PACSIN2, PACSIN3, PADI1, PAF1, PAH, PAK3, PAK4, PAK6, PAK6-AS1, PALM, PALM2AKAP2, PALS1, PAM, PAM16, PAN3, PANX3, PAPOLA, PAPPA, PAQR5, PAQR7, PARD3, PARD3B, PARG, PARN,
PARP10, PARP12, PARP14, PARP3, PARP6, PART1, PARVB, PATJ, PATL2, PATZ1, PAX3, PAX5, PAX6, PAX6-AS1, PAX7, PAX8, PAX9, PAXBP1, PAXIP1, PBLD, PBX2, PBX3, PBXIP1, PC, PCBP1-AS1,
PCBP4, PCDH1, PCDH10, PCDH15, PCDH7, PCDHB14, PCDHGA4, PCED1A, PCED1B-AS1, PCGF5, PCM1, PCNA-AS1, PCNT, PCNX1, PCNX3, PCNX4, PCOLCE, PCOLCE2, PCP4, PCP4L1, PCSK1N, PCSK5, PCSK6, PCSK7, PCSK9,
PCYOX1L, PDCD10, PDCD11, PDE2A, PDE4A, PDE4B, PDE4D, PDE4DIP, PDE6B, PDE6C, PDE6D, PDE6G, PDE9A, PDGFD, PDHB, PDIA2, PDIA4, PDLIM2, PDLIM7, PDS5A, PDXK, PDZD7, PDZK1IP1, PDZRN4, PEAR1,
PEDS1-UBE2V1, PEF1, PEMT, PER1, PER2, PES1, PET100, PEX11G, PEX16, PEX26, PEX5, PFAS, PFKFB3, PFKL, PFKM, PFKP, PGAM1P5, PGAM2, PGAP2, PGBD5, PGBP, PGC, PGGHG, PGK1, PGLS,
PGLYRP3, PGM1, PGPEP1L, PGS1, PHACTR1, PHACTR3, PHAF1, PHB1, PHB2, PHC2, PHC3, PHETA1, PHEX, PHF12, PHF19, PHF2, PHF21B, PHF23, PHF24, PHGDH, PHGR1, PHKA2, PHKB, PHLDA3, PHLDB1,
PHLDB2, PHLPP2, PHOSPHO2, PHOSPHO2-KLHL23, PHYHIPL, PI15, PI4K2A, PI4KA, PIAS1, PIAS2, PIAS3, PIAS4, PIEZO1, PIEZO2, PIF1, PIGQ, PIGU, PIH1D1, PIK3C2A, PIK3C2B, PIK3C3, PIK3CD, PIK3IP1, PIK3R1, PIK3R2,
PIN1, PIP5K1B, PITHD1, PITPNB, PITPNM1, PITRM1, PITX1, PITX2, PJVK, PKD1, PKD1L1, PKD2, PKD2L1, PKDCC, PKDREJ, PKIA, PKLR, PKM, PKNOX2, PKP1, PKP4, PLA1A, PLA2G4B, PLA2G4E, PLA2G6,
PLA2G7, PLAA, PLAAT4, PLAC9, PLB1, PLCB4, PLCD4, PLCG1, PLCL1, PLCL2, PLCXD2, PLD3, PLEC, PLEKHA1, PLEKHA2, PLEKHA5, PLEKHA6, PLEKHB1, PLEKHB2, PLEKHD1, PLEKHF1, PLEKHG2, PLEKHG3, PLEKHH3, PLEKHM1,
PLEKHM2, PLEKHM3, PLEKHN1, PLEKHO1, PLEKHO2, PLG, PLIN5, PLK2, PLK5, PLP1, PLPP1, PLPP3, PLPP4, PLPP7, PLRG1, PLXDC2, PLXNA2, PLXNB1, PLXNB3, PLXNC1, PM20D1, PML, PMS2, PMVK, PNCK,
PNKD, PNMA3, PNO1, PNPLA5, PNPLA6, PNPO, POC1A, POF1B, POFUT1, POFUT2, POGLUT1, POLA2, POLD2, POLE, POLG, POLI, POLL, POLR1A, POLR1C, POLR2A, POLR2C, POLR2K, POLR3C, POLR3F, POM121L12,
POMGNT1, POMT2, POP4, POP5, POP7, POPDC3, POR, POU2F1, POU2F2, POU2F3, POU3F3, POU5F1, POU6F2, POU6F2-AS1, PPAN, PPAN-P2RY11, PPARGC1B, PPCS, PPEF2, PPFIA1, PPFIA3, PPFIA4, PPFIBP1, PPFIBP2, PPIB,
PPIF, PPIL1, PPIL2, PPIP5K1, PPM1M, PPME1, PPOX, PPP1R11, PPP1R12B, PPP1R12C, PPP1R13B, PPP1R13B-DT, PPP1R14D, PPP1R1B, PPP1R1C, PPP1R2, PPP1R26, PPP1R27, PPP1R36, PPP1R42, PPP1R9A, PPP1R9B, PPP2R1B, PPP2R2A, PPP2R2B-IT1,
PPP2R2C, PPP2R2D, PPP2R3A, PPP2R5B, PPP2R5C, PPP3CA-DT, PPP4R1L, PPP5C, PPRC1, PPT2, PPT2-EGFL8, PQBP1, PRADC1, PRAM1, PRAP1, PRC1, PRCC, PRCD, PRDM13, PRDM2, PRDM7, PRDM8, PRDX3, PRDX4, PRELID3B,
PRELP, PRG3, PRG4, PRICKLE3, PRICKLE4, PRIMA1, PRKACA, PRKAG2, PRKAG2-AS1, PRKAG3, PRKAR1A, PRKCD, PRKCH, PRKCSH, PRKCZ, PRKG1, PRL, PRLR, PRM1, PRM3, PRMT1, PRMT2, PRMT2IP, PRMT5, PRMT7,
PRMT8, PROC, PROCA1, PROKR2, PROM2, PROX1, PRPF31, PRPF40A, PRPF6, PRPSAP2, PRR14, PRR16, PRR4, PRR5, PRR5-ARHGAP8, PRR7, PRRC2B, PRRG4, PRRT1, PRRT4, PRSS1, PRSS23, PRSS27, PRSS3, PRSS33,
PRSS50, PRSS55, PRSS56, PRSS8, PRUNE1, PRUNE2, PRXL2A, PSD, PSD3, PSD4, PSMA1, PSMB2, PSMB3, PSMB9, PSMC1, PSMC3, PSMD1, PSMD11, PSMD12, PSMD3, PSME1, PSME3IP1, PSORS1C1, PSTK, PSTPIP1,
PTCD3, PTCH1, PTER, PTF1A, PTGDR, PTGER1, PTGER3, PTGER4, PTGES, PTGS1, PTH1R, PTHLH, PTK2B, PTK6, PTK7, PTMA, PTN, PTOV1-AS1, PTP4A3, PTPA, PTPN18, PTPN23, PTPN5, PTPN6, PTPRA,
PTPRB, PTPRF, PTPRG, PTPRH, PTPRK, PTPRR, PTPRU, PTPRVP, PTX3, PUF60, PUM3, PUS10, PVALEF, PVRIG, PWWP3B, PXN, PYCR1, PYCR2, PYGB, PYGL, PYGO2, PYHIN1, QDPR, QPRT, QRFPR,
QRICH2, QSOX2, QTMAN, QTRT1, QTRT2, R3HDM1, RAB11FIP3, RAB11FIP4, RAB13, RAB17, RAB18, RAB33A, RAB34, RAB3C, RAB3GAP2, RAB3IL1, RAB44, RAB4A, RAB6B, RAB8A, RAB9B, RABAC1, RABEP1, RABEP2, RABGAP1L,
RABGEF1, RABGGTA, RABL2B, RABL6, RAC3, RAD17, RAD50, RAD51AP1, RAD51C, RAD54L, RAD54L2, RAD9A, RAI1, RAI14, RALB, RALBP1, RALGAPA2, RALGAPB, RALY, RANBP17, RAP1GAP, RAP1GAP2, RAP2B, RAPGEF3, RAPGEF4,
RAPGEF5, RAPGEFL1, RAPSN, RARA, RARG, RARRES2, RASA4, RASA4B, RASAL1, RASD2, RASGEF1C, RASGRF1, RASGRF2, RASGRP2, RASGRP3, RASIP1, RASSF1, RASSF3, RASSF5, RASSF8, RAVER1, RBAKDN, RBBP7, RBFOX1, RBFOX3,
RBKS, RBM10, RBM12B-AS1, RBM23, RBM26, RBM26-AS1, RBM28, RBMS3, RBMXL3, RBP1, RBP3, RBP4, RBPJL, RBPMS, RBPMS2, RBSG2, RBSN, RBX1, RC3H2, RCAN1, RCC1, RCC1L, RCCD1, RCN1, RCN2,
RCVRN, RDH10, RDH14, RDH16, RDH5, RDX, REC8, RECQL5, REEP4, RELB, RELT, REM2, RER1, RERE, RESP18, RET, RETREG2, RETREG3, RFC4, RFLNA, RFT1, RFTN1, RFX4, RGS10, RGS11,
RGS19, RGS20, RGS22, RGS3, RGS7, RGS9, RHBDD2, RHBDF1, RHBDF2, RHBDL1, RHBDL2, RHBG, RHCG, RHOB, RHOBTB1, RHOBTB2, RHOD, RHOH, RHOJ, RHOQ, RHOT1, RHPN1-AS1, RIC8A, RIC8B, RIIAD1,
RIMKLA, RIMKLB, RIMS1, RING1, RIOX2, RIPK3, RIPOR1, RIPPLY2, RIPPLY3, RIT1, RLBP1, RLF, RMI1, RMND5A, RNASE4, RNASE8, RNASEL, RNF11, RNF123, RNF144A, RNF151, RNF167, RNF17, RNF170, RNF182,
RNF186, RNF207, RNF213, RNF220, RNF223, RNF224, RNF40, RNFT2, RNLS, RNPEP, RNU5E-1, RO60, ROBO3, ROCK2, ROGDI, ROMO1, ROPN1, RORC, RPAP1, RPE, RPGR, RPGRIP1, RPL12, RPL13AP17, RPL18,
RPL26L1, RPL27, RPL3, RPL35A, RPL38, RPL8, RPLP0, RPLP0P2, RPN2, RPP14, RPP21, RPP25L, RPRM, RPS12, RPS19, RPS19BP1, RPS27, RPS27A, RPS4X, RPS6KA1, RPS6KA2-IT1, RPS6KB1, RPS6KL1, RPUSD1, RPUSD3,
RRAD, RRAGA, RRAGC, RRAS, RRBP1, RRP1, RRP1B, RRP9, RSPH10B, RSPH10B2, RSPRY1, RTCB, RTEL1-TNFRSF6B, RTKN, RTL1, RTL10, RTL5, RTL9, RTN4, RTN4IP1, RTN4R, RTN4RL1, RTP1, RTP3, RTRAF,
RUBCN, RUFY4, RUNX1T1, RUNX3, RUSC1, RUSC2, RUSF1, RUVBL1, RWDD3, RXFP1, RXFP3, RXFP4, RXRA, RXRB, RYR1, S100A1, S100A13, S100A2, S100A3, S100A4, S100A5, S100A7, S100A8, S100G, S100P,
S100PBP, S1PR2, S1PR3, S1PR5, SACK1B, SACK1F, SAFB2, SAG, SALL1, SAMD11, SAMD12, SAMD14, SAMD4A, SAMD4B, SAMD7, SAMHD1, SAMSN1-AS1, SAP18, SAR1A, SARM1, SARS2, SASH1, SASH3, SAT1, SATB2,
SAV1, SAXO1, SAYSD1, SBF2, SBNO2, SBSN, SCAMP1, SCAMP2, SCAMP5, SCARA5, SCARNA1, SCARNA11, SCARNA15, SCARNA18, SCARNA21, SCARNA6, SCG2, SCGB1C1, SCGB3A2, SCML4, SCN11A, SCN2B, SCN3A, SCN5A, SCN8A,
SCP2, SCRT2, SCUBE1, SCYL3, SDC1, SDC2, SDCBP2, SDCCAG8, SDF4, SDHA, SDHAP1, SDHB, SDK1, SDR39U1, SEC13, SEC14L1, SEC14L2, SEC14L3, SEC14L4, SEC24B, SEC24D, SEC31A, SEC31B, SEC61A1, SECISBP2,
SELENBP1, SELENON, SELENOO, SELL, SEMA3B, SEMA3C, SEMA3F, SEMA4A, SEMA4B, SEMA5B, SEMA6C, SEMA6D, SEMG2, SENP2, SENP3, SENP3-EIF4A1, SENP8, SEPT5-GP1BB, SEPTIN10, SEPTIN2, SEPTIN9, SERF2, SERGEF, SERHL2, SERPINA10,
SERPINA11, SERPINA4, SERPINA7, SERPINB11, SERPINB2, SERPINB6, SERPIND1, SERPINF1, SERTAD2, SERTAD3, SERTAD4, SERTAD4BP, SERTM1, SETD1B, SETD2, SETD5, SF1, SFI1, SFPQ, SFRP4, SFRP5, SFTA2, SFTPB, SFTPD, SFXN5,
SGCA, SGCD, SGIP1, SGK2, SGO1-AS1, SGPL1, SGPP2, SGSM1, SGSM2, SH2B2, SH2B3, SH2D3C, SH2D4B, SH2D6, SH2D7, SH3BGRL2, SH3BP1, SH3BP2, SH3BP4, SH3GL1, SH3GL3, SH3GLB2, SH3PXD2A, SH3PXD2A-AS1, SH3PXD2B,
SH3RF2, SHANK1, SHANK3, SHARPIN, SHC3, SHF, SHH, SHISA6, SHISA8, SHISAL2A, SHKBP1, SHOC2, SHROOM1, SHROOM2, SHTN1, SIGIRR, SIGLEC1, SIGLEC14, SIGLEC15, SIGLEC7, SIGMAR1, SIK3, SIL1, SIM2, SIRAL2,
SIRT3, SIRT7, SIX5, SKA3, SKI, SKIC8, SKIL, SKOR1, SKOR2, SLA, SLAIN1, SLAMF6, SLAMF9, SLC10A3, SLC10A7, SLC11A1, SLC12A1, SLC12A2, SLC12A4, SLC12A8, SLC13A3, SLC15A3, SLC16A10, SLC16A14, SLC16A2,
SLC16A3, SLC16A7, SLC17A4, SLC17A7, SLC18A1, SLC18A2, SLC18B1, SLC19A1, SLC1A7, SLC20A1, SLC22A1, SLC22A11, SLC22A16, SLC22A31, SLC22A5, SLC23A2, SLC23A3, SLC24A1, SLC24A4, SLC25A1, SLC25A10, SLC25A13, SLC25A22, SLC25A24, SLC25A25,
SLC25A28, SLC25A34, SLC25A35, SLC25A36, SLC25A37, SLC25A39, SLC25A3P1, SLC25A42, SLC25A43, SLC26A3, SLC26A6, SLC27A2, SLC28A2, SLC2A1-DT, SLC2A11, SLC2A4, SLC2A4RG, SLC2A5, SLC2A6, SLC2A9, SLC30A1, SLC30A10, SLC30A3, SLC30A6, SLC34A3,
SLC35A2, SLC35D2, SLC35H1, SLC36A2, SLC36A4, SLC37A2, SLC37A3, SLC37A4, SLC38A4, SLC38A5, SLC38A7, SLC38A9, SLC39A13, SLC39A14, SLC41A3, SLC43A2, SLC43A3, SLC44A2, SLC45A1, SLC45A2, SLC45A4, SLC47A1, SLC47A2, SLC48A1, SLC4A11,
SLC4A3, SLC4A4, SLC4A8, SLC51A, SLC52A3, SLC5A1, SLC5A11, SLC5A5, SLC5A6, SLC5A9, SLC66A1LP, SLC6A1, SLC6A12, SLC6A13, SLC6A17, SLC6A2, SLC6A6, SLC6A7, SLC6A8, SLC6A9, SLC7A10, SLC7A2, SLC7A4, SLC9A1, SLC9A8,
SLC9A9, SLCO2B1, SLED1, SLFN12, SLIRP-OT1, SLITRK2, SLTM, SLU7, SLX1B-SULT1A4, SMAD3, SMAD4, SMAD5-AS1, SMAP2, SMARCA2, SMARCA4, SMARCB1, SMARCC2, SMARCD2, SMARCD3, SMARCE1, SMC1A, SMCR5, SMG1P1, SMG7, SMIM11,
SMIM35, SMN2, SMPD1, SMPD2, SMS, SMTN, SMUG1, SMURF2, SNAI3, SNAP29, SNAP91, SNAPC4, SNAPC5, SNAR-F, SNCAIP, SNCB, SNCG, SNED1, SNHG14, SNHG16, SNHG17, SNHG28, SNHG4, SNN, SNORA21,
SNORA24, SNORA25, SNORA35, SNORA36A, SNORA4, SNORA40, SNORA5C, SNORA62, SNORA65, SNORA67, SNORA68, SNORA70C, SNORA71D, SNORA79, SNORA84, SNORA9, SNORC, SNORD103A, SNORD105B, SNORD109B, SNORD112, SNORD113-7, SNORD114-10, SNORD116-2, SNORD116-3,
SNORD116-5, SNORD116-8, SNORD123, SNORD124, SNORD1A, SNORD21, SNORD25, SNORD37, SNORD42B, SNORD56, SNORD61, SNORD62A, SNORD66, SNORD72, SNORD74, SNORD75, SNORD88C, SNORD9, SNRK-AS1, SNRNP25, SNRNP35, SNRNP70, SNRPD2P2, SNRPD3, SNTG1,
SNTG2, SNX10, SNX11, SNX17, SNX18, SNX25, SNX30, SNX32, SNX33, SOCS2, SOCS3, SOCS4, SOCS6, SOCS7, SOD2, SOD3, SOFU1, SORBS3, SORCS2, SORL1, SORT1, SOST, SOX10, SOX13, SOX17,
SOX2, SOX2-OT, SOX30, SOX7, SOX9, SP140L, SP6, SP8, SP9, SPACA7, SPAG11B, SPAG16, SPAG8, SPAG9, SPARC, SPATA13, SPATA19, SPATA20, SPATA21, SPATA22, SPATA24, SPATA31A6, SPATA31E1, SPATA46, SPATA6L,
SPATA8, SPATA8-AS1, SPATC1, SPATS2L, SPCS3, SPECC1, SPECC1L, SPEF2, SPEG, SPESP1, SPG7, SPHK1, SPHK2, SPIN1, SPIN2B, SPIRE2, SPMAP1, SPMIP6, SPNS2, SPOCD1, SPOCK2, SPOP, SPPL2B, SPPL3, SPR,
SPRN, SPRR1A, SPRR2D, SPRR2F, SPRY1, SPRY3, SPSB1, SPSB3, SPTAN1, SPTBN1, SPTBN4, SPTBN5, SQOR, SQSTM1, SRA1, SRC, SRCAP, SRCIN1, SRGAP2, SRGAP2D, SRGAP3, SRGAP3-AS3, SRM, SRP68, SRPK2,
SRPK3, SRRM2-AS1, SRRM3, SRRM4, SRRM5, SS18L1, SSBP4, SSC5D, SSH1, SSH3, SSR2, SSR4, SSRP1, SSTR2, SSTR3, SSU72, SSX2IP, ST18, ST3GAL3, ST3GAL4, ST3GAL5, ST6GAL1, ST6GALNAC3, ST6GALNAC4, ST6GALNAC6,
ST8SIA5, STAB1, STAB2, STAG1, STAP2, STARD10, STAT1, STAT4, STAT5A, STAU2, STBD1, STEAP1B, STEAP3, STING1, STK25, STK32B, STK32C, STK38, STK4, STMN1, STON1-GTF2A1L, STON2, STPG1, STRA13, STRA6,
STRIP1, STRIP2, STT3A, STUB1, STX10, STX1A, STX3, STX4, STX8, STXBP1, STXBP2, STXBP5L, STXBP6, STYX, STYXL1, SUB1, SUCLG1, SUCLG2, SUGP1, SUGT1P3, SULF1, SULT1A1, SULT1C4, SULT1C5P, SULT1E1,
SULT2B1, SULT4A1, SUN2, SUN3, SUPT16H, SUPT20H, SUPT5H, SUSD1, SUSD2, SUSD3, SUSD4, SUSD6, SUV39H1, SVIL, SWT1, SYCE1, SYCE1L, SYCE2, SYCP2, SYDE1, SYDE2, SYN3, SYNCRIP, SYNE1, SYNGR1,
SYNGR3, SYNJ2, SYNPO, SYNRG, SYP, SYT14, SYT17, SYT2, SYT5, SYT7, SYT8, SYTL4, SYTL5, SZRD1, SZT2, TAB1, TAB2, TAC3, TAC4, TACC1, TACC2, TACR1, TACSTD2, TADA3, TAF1,
TAF1D, TAFA1, TAFA3, TAFA5, TAGLN, TAMALIN, TAMM41, TANC1, TANGO2, TAOK2, TAPBP, TAPT1, TARP, TARS2, TAS1R2, TAS1R3, TAS2R1, TAS2R3, TAS2R41, TATDN3, TBATA, TBC1D1, TBC1D10A, TBC1D16, TBC1D17,
TBC1D24, TBC1D30, TBC1D7, TBCD, TBKBP1, TBX1, TBX10, TBX19, TBX4, TBX6, TCEA2, TCEA3, TCEAL3, TCEAL5, TCEAL7, TCEAL8, TCERG1L, TCF12, TCF15, TCF19, TCF3, TCF7, TCF7L2, TCFL5, TCIRG1,
TCL1B, TCN2, TCOF1, TCP11X2, TCTN3, TDH, TDP1, TDRD1, TDRKH, TEC, TECPR1, TEDC1, TEDC2, TEK, TEKT1, TENM1, TENM2, TENT5B, TERT, TESC, TESMIN, TEX10, TEX13B, TEX15, TEX26,
TEX26-AS1, TEX261, TEX264, TEX28, TEX36, TEX55, TEX56P, TEX9, TFAM, TFAP2A, TFAP2C, TFCP2L1, TFEB, TFF3, TFPT, TFR2, TG, TGFA, TGFB1, TGFB1I1, TGFB3, TGFBI, TGIF1, TGM2, TGM5,
TGM7, TGS1, TH, THADA, THAP4, THAP6, THAP8, THAP9, THBS1, THBS3, THNSL2, THRA, THRSP, THSD4, THY1, THYN1, TIAM2, TIFAB, TIGD2, TIMM13, TIMM17A, TIMM21, TIMM23, TIMM44, TIMMDC1,
TINAGL1, TINF2, TIPE2, TIPE3, TJAP1, TJP2, TJP3, TKFC, TKT, TLCD4-RWDD3, TLE1, TLE2, TLE3, TLK2, TLN1, TLN2, TLR4, TLR8, TLX1NB, TLX2, TM4SF19, TM4SF5, TM9SF4, TMC1, TMC2,
TMC6, TMC8, TMCC2, TMCO4, TMED1, TMED4, TMED8, TMEM108, TMEM11, TMEM116, TMEM119, TMEM120B, TMEM125, TMEM127, TMEM131L, TMEM132C, TMEM145, TMEM150A, TMEM164, TMEM17, TMEM170B, TMEM175, TMEM177, TMEM178B, TMEM200A,
TMEM203, TMEM204, TMEM208, TMEM213, TMEM216, TMEM219, TMEM222, TMEM229B, TMEM230, TMEM231, TMEM233, TMEM240, TMEM247, TMEM256, TMEM278, TMEM35A, TMEM38A, TMEM41A, TMEM43, TMEM44, TMEM45B, TMEM50B, TMEM51-AS1, TMEM52, TMEM53,
TMEM54, TMEM59L, TMEM62, TMEM63B, TMEM79, TMEM86A, TMEM86B, TMEM9, TMEM94, TMEM97, TMIE, TMOD1, TMOD4, TMPRSS12, TMPRSS13, TMPRSS3, TMPRSS4, TMPRSS6, TMPRSS9, TMSB10, TNFAIP1, TNFAIP2, TNFAIP3, TNFAIP8, TNFAIP8L2-SCNM1,
TNFRSF14, TNFRSF1B, TNFRSF25, TNFSF15, TNIK, TNIP1, TNIP2, TNIP3, TNK2, TNKS, TNMD, TNNC2, TNNT2, TNNT3, TNPO1, TNPO3, TNRC6A, TNRC6B, TNS1, TNS2, TOB2, TOGARAM2, TOLLIP-DT, TOMM20L, TOMM6,
TOMM7, TOP1, TOP3B, TOP6BL, TOR3A, TOX, TOX2, TP53, TP53BP1, TP53I13, TP53RK, TP73, TPBG, TPCN2, TPGS2, TPM1, TPM2, TPM4, TPMT, TPP1, TPRA1, TPRG1, TPRN, TPT1, TPTE2P5,
TRA2B, TRABD2A, TRAC, TRADD, TRAF3IP2, TRAF3IP2-AS1, TRAF5, TRAF7, TRAIP, TRAK1, TRAM2-AS1, TRAPPC2L, TRAPPC3L, TRAPPC4, TRAPPC6A, TRAPPC9, TRDC, TRDN, TREH, TREM1, TREML1, TREML4, TRERF1, TREX1, TRGC2,
TRHR, TRIAP1, TRIM14, TRIM17, TRIM2, TRIM22, TRIM26, TRIM27, TRIM28, TRIM29, TRIM32, TRIM33, TRIM46, TRIM56, TRIM6, TRIM6-TRIM34, TRIM68, TRIML2, TRIOBP, TRIQK, TRMO, TRMT2A, TRMT6, TRMT61A, TRNP1,
TRPC4AP, TRPC5, TRPC7, TRPM2, TRPM3, TRPM5, TRPM6, TRPM7, TRPM8, TRPV3, TRPV5, TSC2, TSEN15, TSEN2, TSGA10, TSGA10IP, TSHZ2, TSKU, TSNAXIP1, TSPAN10, TSPAN12, TSPAN14, TSPAN18, TSPAN32, TSPAN33,
TSPAN7, TSPO2, TSR2, TSTD2, TTBK1, TTC17, TTC19, TTC23L, TTC27, TTC3, TTC39A, TTC4, TTC7A, TTLL10, TTLL11, TTLL3, TTLL4, TTLL5, TTLL6, TTN, TTYH2, TTYH3, TUB, TUBB3, TUBGCP6,
TULP1, TULP3, TUT4, TVP23B, TVP23C, TWF2, TXN2, TXNDC11, TXNDC5, TXNL4A, TXNRD1, TXNRD2, TXNRD3, TYK2, TYR, TYW1, U2AF2, U2SURP, UACA, UBA1, UBA3, UBAC1, UBALD1, UBAP1L, UBAP2,
UBAP2L, UBC, UBE2A, UBE2B, UBE2C, UBE2E2, UBE2E3, UBE2K, UBE2N, UBE2O, UBE2Q1, UBE2QL1, UBE2V1, UBE3B, UBE4B, UBL4B, UBL7, UBN2, UBR2, UBR3, UBR4, UBTD1, UBTF, UBXN11, UCHL5,
UCN2, UCP1, UCP2, UEVLD, UFD1, UGCG, UGT1A10, UGT1A6, UGT1A8, UHRF1, UIMC1, ULK2, ULK3, ULK4, UMODL1, UNC13B, UNC13D, UNC45A, UNC5A, UNC5B, UNC5B-AS1, UNC5D, UNC79, UNC80, UNCX,
UPB1, UPK1A, UPK1B, UPK3A, UPP1, UPP2, UQCR11, UQCRC1, URI1, USB1, USE1, USHBP1, USP11, USP16, USP18, USP19, USP21, USP28, USP30, USP32, USP40, USP5, USP53, USP54, USP6NL,
USP7, USPL1, UTP14C, UTP3, UTP4, UVSSA, VAC14, VAC14-AS1, VAMP5, VAMP8, VANGL2, VARS1, VARS2, VASN, VAT1, VAT1L, VAV2, VAV3-AS1, VCL, VDAC1, VEGFA, VEGFB, VGF, VIL1, VIPR1,
VIPR2, VKORC1, VKORC1L1, VMA12, VOPP1, VPS13D, VPS33B, VPS35L, VPS37A, VPS37B, VPS37C, VPS39, VPS8, VPS9D1, VSIR, VSTM2B, VSTM2L, VSTM5, VSX2, VTRNA2-1, VWA1, VWA3A, VWA5B1, VWA5B2, VWA8,
VWF, WARS1, WARS2, WASHC2C, WASHC4, WBP11P1, WBP4, WDFY3, WDFY3-AS2, WDR13, WDR17, WDR24, WDR41, WDR43, WDR45B, WDR5, WDR54, WDR55, WDR72, WDR77, WDR81, WDR82, WDR83OS, WDR86, WDR87,
WDR90, WDR93, WDR97, WDTC1, WEE1, WFDC1, WFDC10B, WFDC2, WFDC5, WHRN, WIF1, WIPF1, WIPI2, WLS, WNK2, WNK4, WNT10A, WNT11, WNT16, WNT2, WNT3, WNT6, WNT8A, WNT9B, WRAP53,
WRAP73, WSB2, WT1, WWC2, WWC3, WWP1, XAB2, XCL1, XCR1, XIRP1, XK, XKR4, XKR5, XPO4, XPO6, XPO7, XPR1, XRN2, XXYLT1-AS2, XYLB, YBEY, YEATS4, YIF1A, YJEFN3, YPEL3,
YPEL4, YPEL5, YRDC, YWHAH, ZAP70, ZBED3-AS1, ZBED5-AS1, ZBTB1, ZBTB17, ZBTB18, ZBTB25, ZBTB32, ZBTB34, ZBTB38, ZBTB4, ZBTB40, ZBTB42, ZBTB45, ZBTB47, ZBTB48, ZBTB49, ZBTB7A, ZBTB7C, ZC3H11D, ZC3H12A,
ZC3H15, ZC3HAV1L, ZCCHC7, ZCWPW1, ZDHHC1, ZDHHC13, ZDHHC14, ZDHHC18, ZDHHC21, ZDHHC22, ZDHHC24, ZDHHC8, ZEB2, ZFAT, ZFHX2, ZFHX3, ZFP2, ZFP36L2, ZFP64, ZFP91, ZFP91-CNTF, ZFPM1, ZFPM2, ZFX, ZFYVE16,
ZFYVE9, ZHX2, ZKSCAN3, ZKSCAN4, ZMAT5, ZMIZ1, ZMIZ1-AS1, ZMIZ2, ZMYM3, ZMYM4, ZMYND12, ZMYND8, ZNF106, ZNF185, ZNF189, ZNF207, ZNF211, ZNF22-AS1, ZNF277, ZNF292, ZNF319, ZNF335, ZNF35, ZNF385A, ZNF391,
ZNF395, ZNF396, ZNF420, ZNF423, ZNF438, ZNF446, ZNF451, ZNF462, ZNF470, ZNF473CR, ZNF496, ZNF503, ZNF511, ZNF517, ZNF518A, ZNF518B, ZNF524, ZNF526, ZNF536, ZNF570, ZNF574, ZNF575, ZNF584, ZNF593, ZNF597,
ZNF599, ZNF608, ZNF609, ZNF618, ZNF621, ZNF655, ZNF668, ZNF687, ZNF691, ZNF692, ZNF7, ZNF70, ZNF740, ZNF76, ZNF804A, ZNF846, ZNF875, ZNF891, ZP1, ZP3, ZRANB2-AS1, ZRANB3, ZRSR2, ZSCAN20, ZSCAN22,
ZSWIM5, ZSWIM6, ZW10, ZWILCH, ZXDC, ZZEF1

Set: AP-2rep
Kruppel-like factor 12. Activator protein-2 alpha (AP-2 alpha) is a developmentally-regulated transcription factor and important regulator of gene expression during vertebrate development and carcinogenesis. The protein encoded by this gene is a member of the Kruppel-like zinc finger protein family and can repress expression of the AP-2 alpha gene by binding to a specific site in the AP-2 alpha gene promoter. Repression by the encoded protein requires binding with a corepressor, CtBP1. Two transcript variants encoding different isoforms have been found for this gene. [provided by RefSeq, Jul 2008] (NCBI Entrez Gene Database, 11278)
